# NRN1

Organism: Homo sapiens
Source: Enrichr library BioPlex 2017
Set type: proteins that physically interact with the named protein or belong to its complex
Resource: http://bioplex.hms.harvard.edu/

Genes (23):
- ADGRL1 (adhesion G protein-coupled receptor L1)
- ATP11C (ATPase phospholipid transporting 11C (ATP11C blood group))
- DUSP22 (dual specificity phosphatase 22)
- FZD2 (frizzled class receptor 2)
- GHITM (growth hormone inducible transmembrane protein)
- GJB7 (gap junction protein beta 7)
- GLRB (glycine receptor beta)
- GPC3 (glypican 3)
- IDO2 (indoleamine 2,3-dioxygenase 2)
- LOC100507680
- NCEH1 (neutral cholesterol ester hydrolase 1)
- PCDHGC3 (protocadherin gamma subfamily C, 3)
- RAET1E (retinoic acid early transcript 1E)
- SIGLECL1 (SIGLEC family like 1)
- SLC12A4 (solute carrier family 12 member 4)
- SLC12A6 (solute carrier family 12 member 6)
- SLC12A7 (solute carrier family 12 member 7)
- SLC1A1 (solute carrier family 1 member 1)
- SLC47A1 (solute carrier family 47 member 1)
- SPCS2 (signal peptidase complex subunit 2)
- SPPL2B (signal peptide peptidase like 2B)
- TMEM219 (transmembrane protein 219)
- TMEM67 (transmembrane protein 67)
